# sterile progeny (part 1 of 2)

Organism: Caenorhabditis elegans
Source: WormBase phenotype annotations

Any variation that compromises the reproductive ability of the progeny of an animal.

Genes whose perturbation gives this phenotype (746):
- aars-1: (RNAi) WBPaper00006395
- abce-1: (RNAi) WBPaper00006395
- abi-1: (RNAi) WBPaper00006395
- acdh-13: (RNAi) WBPaper00006395
- acdh-4: (RNAi) WBPaper00004402
- acs-20: (RNAi) WBPaper00040722; (RNAi) WBPaper00045573
- acs-4 (long-chain-fatty-acid--CoA ligase): (RNAi) WBPaper00004651
- ada-2: (RNAi) WBPaper00004651; (RNAi) WBPaper00005599
- adsl-1: (RNAi) WBPaper00006395
- adss-1: (RNAi) WBPaper00004651; (RNAi) WBPaper00005654; (RNAi) WBPaper00006395
- aldo-2: (RNAi) WBPaper00005654
- alh-6: (RNAi) WBPaper00006395
- aly-2: (RNAi) WBPaper00038112
- anr-1 (ncRNA): (RNAi) WBPaper00005599
- anr-11: (RNAi) WBPaper00006395
- anr-7: (RNAi) WBPaper00004651
- apc-1: (RNAi) WBPaper00006395
- apc-2: (RNAi) WBPaper00006395
- ard-1: (RNAi) WBPaper00006395
- arf-1: (RNAi) WBPaper00004651
- arl-5 (ADP-ribosylation factor-like protein 5): (RNAi) WBPaper00004651; (RNAi) WBPaper00006395
- arp-11: (RNAi) WBPaper00024497
- arx-7: (RNAi) WBPaper00029258
- asb-1: (RNAi) WBPaper00006395
- asg-1: (RNAi) WBPaper00006395; (RNAi) WBPaper00029258
- aspm-1: (RNAi) WBPaper00005599
- atad-3: (RNAi) WBPaper00005654
- atg-10: (RNAi) WBPaper00038112
- attf-3: (RNAi) WBPaper00005654
- B0041.9: (RNAi) WBPaper00024497
- B0207.6: (RNAi) WBPaper00005599; (RNAi) WBPaper00006395
- B0250.7: (RNAi) WBPaper00006395
- B0464.6: (RNAi) WBPaper00005654
- B0464.9: (RNAi) WBPaper00005654
- bcas-2: (RNAi) WBPaper00029258
- brf-1: (RNAi) WBPaper00005599
- btb-4: (RNAi) WBPaper00006395
- btbz-2: (RNAi) WBPaper00005654; (RNAi) WBPaper00006395
- bub-1: (RNAi) WBPaper00006395
- bud-13: (RNAi) WBPaper00029258
- bud-31: (RNAi) WBPaper00029258
- C03A7.2: (RNAi) WBPaper00006395
- C03D6.1: (RNAi) WBPaper00006395
- C06A1.12: (RNAi) WBPaper00004651
- C06A5.3: (RNAi) WBPaper00006395
- C07H6.10: (RNAi) WBPaper00005599; (RNAi) WBPaper00006395
- C08F8.2: (RNAi) WBPaper00005599; (RNAi) WBPaper00006395
- C09G4.4 (uncharacterized protein): (RNAi) WBPaper00005654; (RNAi) WBPaper00002779
- C14B9.2: (RNAi) WBPaper00004651
- C16A3.6 (Protein MAK16 homolog): (RNAi) WBPaper00005654
- C23G10.7: (RNAi) WBPaper00038112
- C23H3.5: (RNAi) WBPaper00006395
- C24D10.4: (RNAi) WBPaper00006395
- C27D9.1: (RNAi) WBPaper00005599
- C27F2.10 (PCI domain-containing protein 2 homolog): (RNAi) WBPaper00005599
- C27F2.4: (RNAi) WBPaper00004651
- C27H6.9: (RNAi) WBPaper00004651
- C29F9.8: (RNAi) WBPaper00006395
- C29F9.9: (RNAi) WBPaper00006395
- C32F10.8 (alanine transaminase): (RNAi) WBPaper00036429
- C32F10.9: (RNAi) WBPaper00036429
- C36E8.4: (RNAi) WBPaper00036429
- C37A2.8: (RNAi) WBPaper00038112
- C47E12.2: (RNAi) WBPaper00006395
- C48B6.2: (RNAi) WBPaper00004402; (RNAi) WBPaper00029258
- C48E7.1: (RNAi) WBPaper00036429
- C50D2.10: (RNAi) WBPaper00038112
- C50E3.5: (RNAi) WBPaper00005599
- capg-1: (RNAi) WBPaper00029258
- car-1: (RNAi) WBPaper00006395
- cash-1: (RNAi) WBPaper00029258
- ccch-5: (RNAi) WBPaper00038112
- ccf-1: (RNAi) WBPaper00005654
- cchl-1: (RNAi) WBPaper00005654
- ccnk-1: (RNAi) WBPaper00005654
- cct-3: (RNAi) WBPaper00005654
- cct-4 (T-complex protein 1 subunit delta): (RNAi) WBPaper00005654
- cdc-25.2: (RNAi) WBPaper00005654
- cdc-37: (RNAi) WBPaper00006395; (RNAi) WBPaper00029258
- cdc-42: (RNAi) WBPaper00005654
- cdk-1 (Cyclin-dependent kinase 1): (RNAi) WBPaper00005599
- cdk-12: (RNAi) WBPaper00029258
- cdk-4: (RNAi) WBPaper00006395
- cdt-2: (RNAi) WBPaper00029258
- cec-2: (RNAi) WBPaper00006395
- ceh-6: (RNAi) WBPaper00006395
- cel-1: (RNAi) WBPaper00006395
- cfim-1: (RNAi) WBPaper00004651
- cfim-2: (RNAi) WBPaper00006395; (RNAi) WBPaper00038112
- cgh-1: (RNAi) WBPaper00004651; (RNAi) WBPaper00005599; (RNAi) WBPaper00006395; 1 more
- chk-1: (RNAi) WBPaper00006395; (RNAi) WBPaper00032251
- chk-2: (RNAi) WBPaper00004454; (RNAi) WBPaper00004525
- chkr-2 (non-specific serine/threonine protein kinase): (RNAi) WBPaper00004454; (RNAi) WBPaper00004525
- chp-1: (RNAi) WBPaper00006395
- chtl-1: (RNAi) WBPaper00029258
- ciao-1: (RNAi) WBPaper00004651
- cid-1: (RNAi) WBPaper00004651
- clec-119 (C-type LECtin): (RNAi) WBPaper00006395
- clk-2: (RNAi) WBPaper00004651
- clpp-1: (RNAi) WBPaper00006395
- clr-1: (RNAi) WBPaper00006395
- cls-1: (RNAi) WBPaper00004651
- cmd-1: (RNAi) WBPaper00005654
- coq-8: (RNAi) WBPaper00006395
- cox-11: (RNAi) WBPaper00006395
- cox-15: (RNAi) WBPaper00006395
- cox-5A: (RNAi) WBPaper00005654
- cox-6B: (RNAi) WBPaper00005654
- cox-6C: (RNAi) WBPaper00029258
- cpf-1: (RNAi) WBPaper00005654
- cpsf-1: (RNAi) WBPaper00005654
- cra-1: (RNAi) WBPaper00004651
- csn-1: (RNAi) WBPaper00004651; (RNAi) WBPaper00029258
- csn-4: (RNAi) WBPaper00029258
- csn-5: (RNAi) WBPaper00029258
- csn-6: (RNAi) WBPaper00004651
- csr-1: (RNAi) WBPaper00006395
- ctps-1: (RNAi) WBPaper00005654
- cul-4: (RNAi) WBPaper00006395
- cup-2: (RNAi) WBPaper00004651; (RNAi) WBPaper00005654
- cyb-1: (RNAi) WBPaper00005599
- cyb-2.1: (RNAi) WBPaper00005599
- cyb-2.2: (RNAi) WBPaper00005599
- cye-1: (RNAi) WBPaper00005599
- cyh-1: (RNAi) WBPaper00006395
- cyk-1: (RNAi) WBPaper00006395
- czw-1: (RNAi) WBPaper00005654
- D1046.6: (RNAi) WBPaper00006395; (RNAi) WBPaper00038112
- D1054.17: (RNAi) WBPaper00004651
- D1054.3: (RNAi) WBPaper00004651
- D1069.3 (COP9 signalosome complex subunit 3;Hyccin): (RNAi) WBPaper00006395
- D2045.9: (RNAi) WBPaper00006395
- D2096.14: (RNAi) WBPaper00006395
- daz-1: (RNAi) WBPaper00005654
- dbr-1: (RNAi) WBPaper00005599
- dcaf-1: (RNAi) WBPaper00006395
- dcn-1: (RNAi) WBPaper00006395; (RNAi) WBPaper00029258
- dcp-66: (RNAi) WBPaper00006395
- ddb-1: (RNAi) WBPaper00006395
- ddx-15: (RNAi) WBPaper00031057
- ddx-46: (RNAi) WBPaper00006395
- dis-3: (RNAi) WBPaper00004651; (RNAi) WBPaper00005654
- dkc-1: (RNAi) WBPaper00005599
- dlat-1: (RNAi) WBPaper00005654
- dli-1: (RNAi) WBPaper00006395
- dnj-22: (RNAi) WBPaper00005599; (RNAi) WBPaper00005654
- dnsn-1: (RNAi) WBPaper00029258
- dop-5: (RNAi) WBPaper00004651
- dpl-1: (RNAi) WBPaper00005599
- dpm-3 (putative dolichol-phosphate mannosyltransferase subunit 3): (RNAi) WBPaper00004651; (RNAi) WBPaper00040722; (RNAi) WBPaper00045573
- drl-1: (RNAi) WBPaper00005654
- dsh-2: (RNAi) WBPaper00005599
- dvc-1: (RNAi) WBPaper00004651
- dxbp-1: (RNAi) WBPaper00006395
- E02D9.1: (RNAi) WBPaper00005599; (RNAi) WBPaper00006395
- E02H1.1: (RNAi) WBPaper00005654; (RNAi) WBPaper00036429
- E03H4.8: (RNAi) WBPaper00004402
- ears-2: (RNAi) WBPaper00029258
- eat-3: (RNAi) WBPaper00005654
- eef-1A.1 (Elongation factor 1-alpha): (RNAi) WBPaper00004651
- eelo-2: (RNAi) WBPaper00004651
- efr-3: (RNAi) WBPaper00005599
- egg-1 (LDL receptor repeat-containing protein egg-1): (RNAi) WBPaper00004651
- egg-3: (RNAi) WBPaper00005599
- egl-13: (RNAi) WBPaper00006395
- egl-19: (RNAi) WBPaper00006395
- ehbp-1: (RNAi) WBPaper00006395
- eif-1 (SUI1 domain-containing protein): (RNAi) WBPaper00005654
- eif-2Bdelta: (RNAi) WBPaper00005599
- eif-2beta: (RNAi) WBPaper00005654
- eif-3.B: (RNAi) WBPaper00024497
- eif-3.F: (RNAi) WBPaper00005654
- eif-3.G: (RNAi) WBPaper00005654
- ekl-4: (RNAi) WBPaper00004402
- ekl-6: (RNAi) WBPaper00006395
- elb-1: (RNAi) WBPaper00029258
- elpc-4: (RNAi) WBPaper00038112
- emb-27: (RNAi) WBPaper00005599; (RNAi) WBPaper00024497
- emb-30: (RNAi) WBPaper00006395
- emc-2: (RNAi) WBPaper00006395
- epc-1: (RNAi) WBPaper00004651; (RNAi) WBPaper00006395
- erm-1: (RNAi) WBPaper00006395
- erp-44.1: (RNAi) WBPaper00006395
- etfa-1: (RNAi) WBPaper00004651
- evl-14: (RNAi) WBPaper00004651; (RNAi) WBPaper00006395
- evl-20: (RNAi) WBPaper00006395
- exoc-8: (RNAi) WBPaper00029258
- exos-1: (RNAi) WBPaper00004651
- F07E5.5: (RNAi) WBPaper00006395; (RNAi) WBPaper00036429
- F10E7.9 (Amino acid permease/ SLC12A domain-containing protein): (RNAi) WBPaper00005654
- F10E9.5: (RNAi) WBPaper00006395
- F13C5.1: (RNAi) WBPaper00036429
- F13E6.2 (Adenylate kinase isoenzyme 5): (RNAi) WBPaper00029258
- F15D3.4: (RNAi) WBPaper00004651
- F16B4.5: (RNAi) WBPaper00005654
- F23A7.3: (RNAi) WBPaper00038112
- F23B12.7: (RNAi) WBPaper00005654
- F23F1.5: (RNAi) WBPaper00005654
- F23H11.2: (RNAi) WBPaper00004651; (RNAi) WBPaper00006395
- F25E5.1: (RNAi) WBPaper00004651
- F25H2.12: (RNAi) WBPaper00006395
- F25H2.14: (RNAi) WBPaper00006395
- F25H2.4: (RNAi) WBPaper00004402; (RNAi) WBPaper00006395
- F25H8.2: (RNAi) WBPaper00004651; (RNAi) WBPaper00006395
- F26A10.2: (RNAi) WBPaper00005654; (RNAi) WBPaper00006395
- F26G1.1: (RNAi) WBPaper00004651
- F27C1.2 (Copper transport protein): (RNAi) WBPaper00006395
- F27C1.3: (RNAi) WBPaper00004402
- F28C6.11: (RNAi) WBPaper00005654
- F28C6.8: (RNAi) WBPaper00006395
- F29A7.6: (RNAi) WBPaper00005654
- F29B9.11: (RNAi) WBPaper00029258
- F30A10.9: (RNAi) WBPaper00004651; (RNAi) WBPaper00006395
- F32D8.13 (Phosphomevalonate kinase): (RNAi) WBPaper00006395
- F32D8.5: (RNAi) WBPaper00006395
- F33D11.10: (RNAi) WBPaper00029258
- F37A4.6: (RNAi) WBPaper00004403; (RNAi) WBPaper00029258
- F37C4.4: (RNAi) WBPaper00024497
- F38A1.8: (RNAi) WBPaper00005654
- F45E12.5: (RNAi) WBPaper00004651; (RNAi) WBPaper00036429
- F45F2.10: (RNAi) WBPaper00004651
- F45H10.2: (RNAi) WBPaper00005654
- F46F11.12: (RNAi) WBPaper00004651
- F48G7.5: (RNAi) WBPaper00004651
- F53A3.7: (RNAi) WBPaper00004651
- F54C9.9: (RNAi) WBPaper00004651; (RNAi) WBPaper00005654
- F55F10.1: (RNAi) WBPaper00005654
- F55F8.2: (RNAi) WBPaper00005599; (RNAi) WBPaper00031057; (RNAi) WBPaper00036429
- F56B3.4: (RNAi) WBPaper00006395
- F56D1.1: (RNAi) WBPaper00005599; (RNAi) WBPaper00006395
- F56D2.2: (RNAi) WBPaper00031057
- F57B10.8: (RNAi) WBPaper00004402
- F58B3.4: (RNAi) WBPaper00005599
- F59E12.3: (RNAi) WBPaper00032251
- fars-3: (RNAi) WBPaper00005654
- fat-6: (RNAi) WBPaper00005654
- fbf-1: (RNAi) WBPaper00006395; (RNAi) WBPaper00036429
- fbf-2: (RNAi) WBPaper00006395; (RNAi) WBPaper00029258; (RNAi) WBPaper00036429
- fem-1: (RNAi) WBPaper00005654
- fib-1: (RNAi) WBPaper00005599
- fkh-6: (RNAi) WBPaper00006395
- fld-1: (RNAi) WBPaper00004651
- flh-2: (RNAi) WBPaper00038112
- fln-1: (RNAi) WBPaper00005654
- fmi-1: (RNAi) WBPaper00004651
- fmo-3: (RNAi) WBPaper00004651
- fnta-1: (RNAi) WBPaper00029258
- fos-1: (RNAi) WBPaper00006395
- frm-10: (RNAi) WBPaper00004651; (RNAi) WBPaper00006395
- fzy-1: (RNAi) WBPaper00006395
- gadr-4: (RNAi) WBPaper00006395
- garr-1 (putative H/ACA ribonucleoprotein complex subunit 1-like protein): (RNAi) WBPaper00006395
- gen-1 (GEN1 Holliday junction resolvase homolog): (RNAi) WBPaper00029258
- gex-3: (RNAi) WBPaper00006395
- gfat-2: (RNAi) WBPaper00029258
- gip-2: (RNAi) WBPaper00029258
- gkow-1: (RNAi) WBPaper00005599; (RNAi) WBPaper00006395
- glb-4: (RNAi) WBPaper00006395
- gld-1: (RNAi) WBPaper00005599; (RNAi) WBPaper00006395; (RNAi) WBPaper00038112
- gld-4: (RNAi) WBPaper00006395
- gldr-2: (RNAi) WBPaper00038112
- glp-1: (RNAi) WBPaper00005599; (RNAi) WBPaper00005654; (RNAi) WBPaper00006395
- gon-1: (RNAi) WBPaper00005654; (RNAi) WBPaper00006395
- gon-14: (RNAi) WBPaper00005654; (RNAi) WBPaper00006395; (RNAi) WBPaper00029258
- gon-2: (RNAi) WBPaper00006395
- gon-4 (GON-4-like protein): (RNAi) WBPaper00005599
- gop-2: (RNAi) WBPaper00005599
- gpaa-1: (RNAi) WBPaper00040722; (RNAi) WBPaper00045573
- gpch-1: (RNAi) WBPaper00036429
- grl-25: (RNAi) WBPaper00036429
- gsa-1: (RNAi) WBPaper00006395
- gsk-3 (Glycogen synthase kinase-3): (RNAi) WBPaper00032251
- gtf-2E2: (RNAi) WBPaper00005654
- gtf-2F2: (RNAi) WBPaper00006395
- gtf-2H1: (RNAi) WBPaper00005654; (RNAi) WBPaper00036429
- gtf-2H3: (RNAi) WBPaper00005599
- gtl-1: (RNAi) WBPaper00004651
- gut-2: (RNAi) WBPaper00006395
- gyg-1: (RNAi) WBPaper00024497
- H20J04.4: (RNAi) WBPaper00031057
- H35B03.2: (RNAi) WBPaper00024497
- ham-3: (RNAi) WBPaper00006395; (RNAi) WBPaper00024320
- hars-1: (RNAi) WBPaper00005654
- hda-1: (RNAi) WBPaper00005654; (RNAi) WBPaper00060084
- hel-1 (Spliceosome RNA helicase DDX39B homolog): (RNAi) WBPaper00005599; (RNAi) WBPaper00031057
- him-10: (RNAi) WBPaper00004737
- him-14: (allele) WBPaper00048566; (RNAi) WBPaper00038112
- hlh-12: (RNAi) WBPaper00005654
- hlh-2: (RNAi) WBPaper00005654
- hmg-1.2: (RNAi) WBPaper00005654; (RNAi) WBPaper00006395
- hmg-3: (RNAi) WBPaper00004651; (RNAi) WBPaper00005599
- hmg-5: (RNAi) WBPaper00004651
- hpo-18: (RNAi) WBPaper00005654; (RNAi) WBPaper00029258
- hpo-34: (RNAi) WBPaper00004651
- hpx-2: (RNAi) WBPaper00004651
- hrg-13: (RNAi) WBPaper00006395
- hsf-1: (RNAi) WBPaper00006395
- hsp-6: (RNAi) WBPaper00005654
- hsr-9: (RNAi) WBPaper00029258
- hut-1: (RNAi) WBPaper00028549
- iars-1: (RNAi) WBPaper00005654
- icd-1: (RNAi) WBPaper00004651; (RNAi) WBPaper00006395; (RNAi) WBPaper00031019
- icd-2: (RNAi) WBPaper00006395
- icln-1: (RNAi) WBPaper00005654; (RNAi) WBPaper00006395
- idhg-1: (RNAi) WBPaper00004651; (RNAi) WBPaper00004403
- iff-1: (RNAi) WBPaper00005599
- ify-1: (RNAi) WBPaper00005654
- ilcr-1: (RNAi) WBPaper00004651
- imb-2: (RNAi) WBPaper00024497
- ina-1: (RNAi) WBPaper00006395
- ints-1: (RNAi) WBPaper00006395
- inx-12: (RNAi) WBPaper00006395
- inx-13: (RNAi) WBPaper00006395
- isw-1: (RNAi) WBPaper00004403; (RNAi) WBPaper00006395; (RNAi) WBPaper00029258
- isy-1 (Protein isy-1): (RNAi) WBPaper00029258
- ivph-3: (RNAi) WBPaper00004651
- K04C2.2: (RNAi) WBPaper00004651; (RNAi) WBPaper00005654; (RNAi) WBPaper00006395
- K04C2.5: (RNAi) WBPaper00004651
- K04C2.8: (RNAi) WBPaper00005599
- K04G7.1: (RNAi) WBPaper00005599; (RNAi) WBPaper00005654
- K07A12.5: (RNAi) WBPaper00006395
- K07C5.12: (RNAi) WBPaper00005599; (RNAi) WBPaper00005654
- K07F5.14: (RNAi) WBPaper00006395
- K07F5.8: (RNAi) WBPaper00004651
- K07H8.9: (RNAi) WBPaper00038112
- K08F9.4 (uncharacterized protein): (RNAi) WBPaper00006395
- K09F6.15: (RNAi) WBPaper00004651
- K09F6.6: (RNAi) WBPaper00004651
- K11H12.12: (RNAi) WBPaper00006395
- K11H12.13: (RNAi) WBPaper00006395
- K12H4.3: (RNAi) WBPaper00005654; (RNAi) WBPaper00036429
- kars-1: (RNAi) WBPaper00005654
- kbp-1: (RNAi) WBPaper00005599
- kbp-4 (KNL (kinetochore null) Binding Protein): (RNAi) WBPaper00029258
- kdin-1 (KAP NTPase domain-containing protein): (RNAi) WBPaper00006395
- kin-10 (Casein kinase II subunit beta): (RNAi) WBPaper00006395
- kin-2: (RNAi) WBPaper00005654
- kin-4 (non-specific serine/threonine protein kinase): (RNAi) WBPaper00004651
- klf-3: (RNAi) WBPaper00039810
- klp-16: (RNAi) WBPaper00036429
- leo-1: (RNAi) WBPaper00005654; (RNAi) WBPaper00006395
- let-355: (RNAi) WBPaper00006395; (RNAi) WBPaper00031057
- let-418 (Protein let-418): (RNAi) WBPaper00031057
- let-49: (RNAi) WBPaper00006395
- let-60: (RNAi) WBPaper00029258
- let-611: (RNAi) WBPaper00005599
- let-64: (allele) WB:WBVar00241764
- let-765 (Protein strawberry notch homolog): (RNAi) WBPaper00004651; (RNAi) WBPaper00006395; (RNAi) WBPaper00031057
- let-99: (RNAi) WBPaper00005599
- lgc-31: (RNAi) WBPaper00005654; (RNAi) WBPaper00006395
- lin-14: (RNAi) WBPaper00006395
- lin-3: (RNAi) WBPaper00006395
- lin-40: (RNAi) WBPaper00006395; (RNAi) WBPaper00029258; (RNAi) WBPaper00060084
- lin-41: (RNAi) WBPaper00006395
- lin-49: (RNAi) WBPaper00006395
- lin-52: (RNAi) WBPaper00004651; (RNAi) WBPaper00006395
- lin-59: (RNAi) WBPaper00006395
- lin-65: (RNAi) WBPaper00006395
- lin-9: (RNAi) WBPaper00006395
- lipt-1: (RNAi) WBPaper00029258
- lis-1: (RNAi) WBPaper00004895
- lmn-1: (RNAi) WBPaper00026936
- lon-1: (RNAi) WBPaper00036429
- lpd-7 (Pescadillo homolog): (RNAi) WBPaper00005654
- lpl-1: (RNAi) WBPaper00005654; (RNAi) WBPaper00006395
- lsy-12: (RNAi) WBPaper00006395
- lsy-2: (RNAi) WBPaper00006395; (RNAi) WBPaper00027031
- map-2: (RNAi) WBPaper00006395
- mars-2: (RNAi) WBPaper00004651
- mat-3: (RNAi) WBPaper00006395
- mbd-2: (RNAi) WBPaper00045573
- mbk-2: (RNAi) WBPaper00005599
- mcm-2: (RNAi) WBPaper00031057
- mdt-10 (Mediator of RNA polymerase II transcription subunit 10): (RNAi) WBPaper00005654; (RNAi) WBPaper00006395; (RNAi) WBPaper00029258
- mdt-17: (RNAi) WBPaper00004651; (RNAi) WBPaper00006395
- mdt-18: (RNAi) WBPaper00005599; (RNAi) WBPaper00006395
- mdt-19: (RNAi) WBPaper00029258
- mdt-22: (RNAi) WBPaper00006395
- mdt-28: (RNAi) WBPaper00006395
- mdt-8: (RNAi) WBPaper00006395
- mdt-9: (RNAi) WBPaper00006395
- meg-2: (RNAi) WBPaper00038112
- mel-11: (RNAi) WBPaper00005654; (RNAi) WBPaper00006395
- mep-1 (MOG interacting and ectopic P-granules protein 1): (RNAi) WBPaper00005654; (RNAi) WBPaper00006395

Identifier: WBPhenotype:0001037
Parent terms: is a progeny variant; is a sterile
Child terms with annotated genes: sterile F1 (70); maternal effect sterile (28)
